# myeloid dendritic cell activation

Organism: Bos taurus
Source: Gene Ontology annotations
Aspect: biological process
Evidence codes: IDA direct assay; IEA electronic annotation

The change in morphology and behavior of a dendritic cell resulting from exposure to a cytokine, chemokine, cellular ligand, or soluble factor.

Genes annotated directly (2):
- HMGB1 (high mobility group box 1): involved in, IDA PMID:16966386
- PYCARD (PYD and CARD domain containing): involved in, IEA

Further genes annotated to more specific terms (7):
- CAMK4 (calcium/calmodulin dependent protein kinase IV)
- BATF2 (basic leucine zipper ATF-like transcription factor 2)
- BATF (basic leucine zipper ATF-like transcription factor)
- CSF2 (colony stimulating factor 2)
- IL4 (interleukin 4)
- DOCK2 (dedicator of cytokinesis 2)
- DCSTAMP (dendrocyte expressed seven transmembrane protein)

Identifier: GO:0001773
Parent terms: is a myeloid leukocyte activation
Child terms with annotated genes: myeloid dendritic cell activation involved in immune response (2); myeloid dendritic cell differentiation (6)
